ZSCAN29 (Homo sapiens): relations recorded in curated interaction databases

ZSCAN29 interacts with ABAT (IntAct/BioGRID) [PMID 28514442, 33961781]; ACTA2 (BioGRID) [PMID 33961781]; ACTB (BioGRID) [PMID 33961781]; CIC (BioGRID) [PMID 29844126]; CIT (BioGRID) [PMID 31586073]; EHD2 (IntAct/BioGRID) [PMID 28514442, 33961781]; GSDME (IntAct/BioGRID) [PMID 28514442, 33961781]; H2BC21 (IntAct/BioGRID) [PMID 30021884]; H4C1 (BioGRID) [PMID 30804502]; H4C11 (BioGRID) [PMID 30804502]; H4C12 (BioGRID) [PMID 30804502]; H4C13 (BioGRID) [PMID 30804502]; H4C14 (BioGRID) [PMID 30804502]; H4C15 (BioGRID) [PMID 30804502]; H4C16 (BioGRID) [PMID 30804502]; H4C2 (BioGRID) [PMID 30804502]; H4C3 (BioGRID) [PMID 30804502]; H4C4 (BioGRID) [PMID 30804502]; H4C5 (BioGRID) [PMID 30804502]; H4C6 (BioGRID) [PMID 30804502]; H4C8 (BioGRID) [PMID 30804502]; H4C9 (BioGRID) [PMID 30804502]; LRP2 (IntAct/BioGRID) [PMID 28514442, 33961781]; MAD2L1 (BioGRID) [PMID 33961781]; MAD2L1BP (IntAct/BioGRID) [PMID 28514442, 33961781].
ZSCAN29 interacts with MOV10 (BioGRID) [PMID 22658674]; MYO18A (BioGRID) [PMID 33961781]; NXF1 (BioGRID) [PMID 22658674]; PRKN (BioGRID) [PMID 35256949]; RPGRIP1L (IntAct/BioGRID) [PMID 28514442, 33961781]; SEC22C (IntAct/BioGRID) [PMID 32296183]; TRIM27 (BioGRID) [PMID 33961781]; ZNF232 (IntAct/BioGRID) [PMID 28514442, 33961781]; ZNF397 (BioGRID) [PMID 26186194]; ZNF446 (IntAct/BioGRID) [PMID 32296183]; ZSCAN20 (IntAct/BioGRID) [PMID 26186194, 28514442, 33961781]; ZSCAN23 (BioGRID) [PMID 33961781]; ZSCAN32 (BioGRID) [PMID 26186194, 32296183, 33961781].